Gene list: nuclei small WBPhenotype:0001792
Species: Caenorhabditis elegans
Database: WormEnrichr library RNAi Phenotypes WormBase 2018
Set type: genes associated with a phenotype

Genes (171):
act-1 act-2 act-3 act-4 act-5 ani-2 atln-1 atp-2 byn-1 cap-1 ccm-3 cct-1 cct-4 cct-5 chs-1 copa-1 copb-1 copb-2 cox-5B csn-6 ctps-1 cyb-3 cyk-4 dars-1 dhc-1
eef-1A.1 eef-1A.2 eftu-2 egg-3 egl-45 eif-2beta eif-2gamma eif-3.C eif-3.I erfa-1 F21D5.7 F45G2.8 F59C6.12 fasn-1 fib-1 gck-1 gld-1 grl-10 his-18 his-19 his-21 his-31 his-33 his-47 his-51
his-57 his-61 his-65 his-68 his-7 hsp-4 ifet-1 iff-1 ima-3 imb-3 inx-14 inx-8 inx-9 kin-19 lin-41 lmn-1 lpin-1 lsm-5 mdt-19 mek-2 mog-5 mog-7 mpk-1 mrpl-47 mup-4
ndub-10 ned-8 nmt-1 nmy-2 noca-1 npp-10 npp-7 nspb-1 nspb-2 nspb-3 nspb-4 nspb-5 nud-1 ostb-1 paa-1 pab-1 pbs-2 pcf-11 plrg-1 pod-1 puf-5 puf-6 puf-7 ran-1 ran-2
ran-3 rho-1 rike-1 rmd-1 rpl-10a rpl-12 rpl-13 rpl-15 rpl-17 rpl-26 rpl-30 rpl-31 rpl-39 rpl-4 rpl-6 rplp-0 rpn-6.1 rpn-7 rps-10 rps-11 rps-12 rps-13 rps-15 rps-16 rps-17
rps-19 rps-2 rps-20 rps-21 rps-23 rps-26 rps-27A rps-28 rps-29 rps-3 rps-3A rps-5 rps-7 rps-8 rps-9 rpsa-1 rpt-4 skp-1 smgl-1 sna-3 snap-1 snap-29 snr-2 snr-4 snr-5
snr-6 snr-7 srpa-68 syf-3 T01C3.11 tba-1 tba-2 tba-4 tbg-1 teg-4 timm-23 trcs-2 ttr-14 ubq-1 ubq-2 ucr-1 vha-11 vps-4 Y48G8AL.7 Y57E12AL.6 ZC434.4
